Organism: Homo sapiens
Source: ChEA3 tissue library, lung
Content: genes co-expressed with the factor in samples of this tissue

Co-expressed genes (300):
OR8G3, GCM2, CYCSP4, EIF4A3P1, RPS24P18, AL133244.1, RP11-23A22.1, RP11-427G18.1, CNN2P11, BCRP8, RP11-359P18.7, ATG3P1, OR8D1, TXNP2, RCN1P1, ZNF736P11Y, RP11-22C11.1, PYDC1, NOP56P1, OR51V1, RPS7P3, TRGVB, PHKBP1, H3-4, CH17-39B16.2,
RP11-690G19.4, RP11-108N13.1, RP11-754I20.3, RP4-655L22.4, CTB-33G10.1, RPL12P6, OR6Q1, RP11-60C6.6, DGKE, SPDYE1, IL17B, CTD-2282P23.1, C20orf204, RP11-474L23.3, FRG2KP, CRK, WNT10A, LRP5L, OR2AG2, CICP24, OTC, POU2F1, SPDYE18, RP11-1042B17.1, STARD6,
SMURF1, MTCO3P39, ZNF76, GSTO3P, RIGI, COX7A2P2, RP11-651P23.2, POTEM, SPDYE15, SLCO6A1, OR1AB1P, UNC93B5, AC073465.3, RPS27AP1, RP11-154D3.1, CEP192, PNPLA5, AC090154.1, RPS3AP49, KCNN2, RP11-177B4.1, AC136289.1, CTD-3214H19.4, HNRNPA1P8, MPHOSPH9,
BRD7P2, AC010287.1, RNF41, ADAM5, RP11-141C7.5, REST, PPIAP32, SPDYE2, FYRD1, C2CD2, RP11-307O1.1, DEUP1, TUBB8P6, CIROZ, PPM1D, YWHAEP7, RPL27AP, RELCH, RP11-534L20.4, RPS17P2, NEURL1, ZNF707, RP11-760D2.13, RP11-12M9.3, LURAP1,
AC009120.8, TPRXL, CTD-2267D19.4, TRIM51BP, CLUL1, NYAP1, RPL7AP11, TMEM108, AC023491.2, JMY, RP11-488L18.4, NDE1P2, TMPRSS7, CCT6P2, RPS10P16, RSBN1L, WNT9B, FAM178B, RPL21P122, RP11-289I10.2, AC074019.2, FAM106A, ZNF157, POM121L7P, MTATP8P2,
RPL9P18, RGN, GOLGA2P5, C20orf144, RP11-589F5.4, PPIAP14, EIF5AP4, NDST3, RP11-1016B18.1, KCNJ14, BPNT2, PRR5, HECW1, RP11-85G20.2, COPS6, COPS8P2, RPL23AP87, TRIM7, MPC2, AMDHD2, CLLU1, CCNT1, OR10V3P, MTFP1, DIRAS2,
AC008759.1, IL10, PGAM1P5, C2orf80, QRICH2, ABHD1, RP1-182O16.1, CDH12, RPL9P7, FRMD1, BCAS2, RP11-314A20.1, OSER1, BOD1L1, AIRE, RP11-347J14.4, BCL2L2-PABPN1, RP13-580B18.1, SLC24A1, EIF3EP2, SLIT1, LRRC19, TRA2B, THPO, AC104634.3,
NLRP12, RP11-339B9.1, SPDYE21, AC016708.2, LPCAT4, AL354828.2, TAF9B, SUPT20HL1, ZCCHC8, RGS12, CHEK2, C1QTNF2, ARF5, RP11-396M11.1, ZNF366, MIA2, GAPDHP62, KMT2B, ETNPPL, XXBAC-BCX105G6.12, OTUD6A, RP11-793H13.10, DOC2A, CPB1, LPAL2,
SLC36A3, SYNGAP1, RP11-99A14.1, RP11-164N20.2, MTND4P30, RPS3AP44, RP11-421N8.1, PYGM, MYCBPAP, AGMAT, FAR2P3, YWHAQP5, AP000662.9, FAM9C, GNAL, KLKP1, SLC37A1, B3GALT1, SLC12A3, RP11-36C20.1, ZNF674, TRUB1, LMNTD1, NBEAP1, TENT4A,
RPS2P48, PBOV1, CTD-2547L16.3, ERFE, AC079922.2, SIGLEC8, KRT18P59, SYMPK, NOG, TCERG1, ZNF234, STPG1, CTC-575D19.1, HAO2, SRRD, AC004824.1, AC004824.2, TTLL10, ATP13A1, TMEM160, POU5F1B, NSD2, MTA1, DBT, PLEKHD1,
RPL21P134, TTC23, PECR, SLC51A, SETD5, AC006445.6, IPO9, ZNF345, SPATA33, RP11-48B14.1, USP35, SRGAP2, PLA2G4B, ZNF664, EPS15, CLEC17A, LRRN4CL, CTD-2331H12.8, MPP4, ZNF716, KLHL1, MEI4, RP11-169L17.3, CCNB1IP1, LYG1,
RP11-175B9.3, GIPR, RP11-386I23.1, XRCC3, CTF1, PIWIL3, CEP97, ZNF595, LLGL1, LPA, MROH8, TMPO, AL365202.1, DZANK1, AFG3L1P, ENDOV, FAM193A, ZCWPW2, AC013474.4, ZMYM3, BOLL, RP11-551L14.4, RP11-229P13.2, PSMD10P2, NSUN5P1

Transcription factor: ZNF496 (zinc finger protein 496)
